Organism: Homo sapiens
Source: Enrichr library DepMap WG CRISPR Screens Sanger CellLines 2019
Set type: genes whose CRISPR knockout reduces the fitness of a cancer cell line
Resource: https://depmap.org/

Genes (493):
ACER1, ACSL4, ACTR3, ACTR8, ADH5, AHCY, AIFM1, AK2, AK4, AKR1D1, ALDOC, ALG13, AMD1, AMY1B, ANAPC15, ANLN, AP1S2, ARFRP1, ARHGEF5, ARL4A, ARL8B, ARMC5, ARMCX6, ASNS, ASPM,
ATF4, ATP5F1C, ATP5MC2, ATP5MGL, ATP5PB, ATP5PD, ATP5PF, ATP5PO, AURKAIP1, BAK1, BAP1, BARD1, BCL2L12, BDP1, BOD1L1, BOLA3, BORA, BRAP, BRAT1, BRD2, BTBD7, BTF3, BUD13, C2orf80, C9orf78,
CAD, CARS2, CASTOR3P, CCAR1, CCDC86, CCNL1, CD300C, CD3D, CDCA5, CDK12, CELSR2, CEND1, CENPT, CEP120, CEP192, CEP350, CEP44, CEP55, CEP85, CFAP20, CFLAR, CHCHD3, CHMP5, CHTF8, CIMIP1,
CKS2, CLASRP, CMC1, CMTR1, CNOT1, COQ4, COX11, COX19, COX20, COX5B, COX6A1, COX6B1, COX6C, COX7C, COXFA4, CRIPTO, CRLS1, CTAG1B, CTU1, CTU2, CXCL2, CXXC1, CYCS, DAP, DCLRE1B,
DDX1, DDX55, DEFB103B, DERL1, DERL2, DHPS, DHX30, DIS3, DLD, DLST, DNAJA1, DNAJC11, DNAJC9, DNLZ, DNM1L, DNMT1, DOHH, DPAGT1, DPPA3, DPY30, DSTN, DYDC1, EAPP, EEF1G, EEF2KMT,
EIF2B1, EIF4B, EIF4G1, EIF4H, ELP2, ELP5, ERCC6-PGBD3, ETFRF1, FAAP24, FAF2, FAM25A, FAM50A, FAM86C1P, FAM91A1, FANCI, FANCM, FBLIM1, FCGR1A, FERMT2, FLOT1, FLOT2, FNBP4, FNTB, FRG2B, FUBP1,
FXN, GABARAP, GABPB1, GAPDH, GAR1, GATB, GCSH, GEMIN2, GFPT1, GLRX5, GOLT1B, GOT2, GPHRA, GPX4, GRAP, GTF2H2, GTF2IRD2B, GTF3C3, H2AB1, H2AC12, H2AC19, H2AC7, H2BC12, HCCS, HEPN1,
HGS, HIKESHI, HS6ST1, HSCB, HSP90AA1, HSPD1, HUS1, IDH3A, IFNL2, IGLON5, IL9R, IMPDH2, INO80B, INTS12, INTS5, IPMK, IPPK, ISCA1, ISCA2, ITPK1, KANSL1, KAT5, KIAA1143, KIDINS220, KLF6,
KRABD4, KRAS, KRT8, KRT81, KRTAP10-4, KRTAP12-4, KRTAP19-6, KRTAP4-7, KRTAP4-8, KRTAP5-3, KRTAP5-8, LAGE3, LCE5A, LENG1, LIMS4, LSM10, MAD2L1BP, MAGEH1, MAGOHB, MAP3K7, MARS2, MBTPS1, MBTPS2, MCTS1, MDM2,
MDM4, ME2, METTL15, METTL17, MIMS1, MIS18BP1, MMS19, MOB4, MOCS3, MRE11, MRPL10, MRPL17, MRPL19, MRPL21, MRPL24, MRPL28, MRPL37, MRPL4, MRPL41, MRPL43, MRPL45, MRPL46, MRPL48, MRPL50, MRPL55,
MRPS18A, MRPS22, MRPS28, MRPS33, MRPS34, MRPS35, MRPS5, MTRF1L, MTX2, NAA25, NACA, NAMPT, NDOR1, NDUFA11, NDUFA13, NDUFA5, NDUFA6, NDUFA8, NDUFA9, NDUFAF1, NDUFB1, NDUFB2, NDUFB4, NDUFB7, NDUFB8,
NDUFC1, NDUFC2, NDUFS1, NDUFS2, NDUFS3, NDUFS7, NDUFS8, NDUFV1, NELFA, NELFE, NIT2, NOLC1, NOP53, NOP9, NOTCH2NLA, NPEPPS, NSMCE3, NT5DC1, NUMA1, NXF2, OGDH, ORC5, PA2G4, PAF1, PAQR6,
PARD3, PARL, PAXBP1, PDCD2, PDCD5, PDSS1, PELO, PFDN1, PFDN5, PFN1, PGK1, PIGC, PIK3CA, PIK3R4, PINX1, PLAC9, PM20D1, PNISR, POLR1E, POLR1G, POM121, POT1, PPIE, PPIL1, PPP1R14B,
PPP1R15B, PPP2R3C, PRAC1, PRAMEF7, PRKRA, PRKRIP1, PRPF39, PSMG1, PSMG2, PTMA, PTMS, PTP4A1, PTPA, PYURF, QRSL1, RAD51D, RAET1G, RBM10, RBM18, RELA, REM1, RFK, RHOA, RIC1, RLIM,
RNF103-CHMP3, RNF8, RPL22L1, RPN2, RPP25L, RPS19BP1, RPS6KB1, RRP36, RTCB, RTTN, SAFB, SASS6, SCG5, SCGB1C1, SDHB, SDHD, SEC61B, SEC63, SEL1L, SFSWAP, SGF29, SHQ1, SIGLEC11, SIGLEC8, SINHCAF,
SLC25A26, SLC25A38, SLC25A5, SLC39A10, SLC3A2, SLC7A5, SMS, SNIP1, SNRPC, SRF, SRPRB, SSX3, ST3GAL1, STEEP1, STIL, STRADB, SUCLA2, SUGT1, SUPT4H1, SVBP, SYT15, SYVN1, TADA2A, TADA3, TAF2,
TAF8, TAFAZZIN, TBCE, TCERG1, TEDC1, TEDC2, TFAM, THG1L, THRAP3, TIMCC, TLK2, TMEM161B, TMEM242, TMEM258, TMEM41B, TMEM70, TMX2, TNFRSF8, TOE1, TOMM20, TPI1, TPRKB, TRA2B, TRAIP, TRIM37,
TRIP13, TRMT6, TRNAU1AP, TRPM7, TSEN2, TSEN34, TSEN54, TSLIG3B, TTC4, TTF1, TUBD1, TUBE1, TUBG2, TWF1, UBA6, UBE2G2, UBE2J1, UBE2S, UBIAD1, ULBP2, UMPS, UPK3BL1, UQCR10, UQCRB, UQCRC2,
UQCRH, UQCRQ, URM1, USP7, USP8, VBP1, VCF2, VCX2, VHL, VPS36, VPS37A, VPS72, VTI1B, WBP1, WDR48, WDR73, WNK1, WRN, XAGE3, XPOT, XPR1, XRN1, YME1L1, YPEL5, YWHAE,
YWHAZ, ZFR, ZNF141, ZNF212, ZNF236, ZNF285, ZNF431, ZNF574, ZNF622, ZNF658, ZNF705G, ZNF730, ZNF85, ZNHIT1, ZNHIT3, ZNHIT6, ZRSR2, ZZZ3

Set: SNG-M
